# Prostate_Hendriksen06_15genes

Organism: Homo sapiens
Source: GeneSigDB
Tissue: Prostate
Study organism: Human
Platform: Custom cDNA Array
Source paper: PMID 16707422, tableS3b1

Table S3b. AR pathway genes differentially expressed between normal prostate  low- and highgrade PC and metastases. 15 genes: up-regulated in both low- and high-grade PC; down-regulated in metastases.

Genes (15):
- MAOA (monoamine oxidase A)
- ACSL3 (acyl-CoA synthetase long chain family member 3)
- TPD52 (tumor protein D52)
- MCCC2 (methylcrotonyl-CoA carboxylase subunit 2)
- PDIA5 (protein disulfide isomerase family A member 5)
- MPC2 (mitochondrial pyruvate carrier 2)
- STK39 (serine/threonine kinase 39)
- DHCR24 (24-dehydrocholesterol reductase)
- SNAP25 (synaptosome associated protein 25)
- ABCC4 (ATP binding cassette subfamily C member 4 (PEL blood group))
- UAP1 (UDP-N-acetylglucosamine pyrophosphorylase 1)
- RYBP (RING1 and YY1 binding protein)
- MBOAT2 (membrane bound glycerophospholipid O-acyltransferase 2)
- MGST2 (microsomal glutathione S-transferase 2)
- PPM1H (protein phosphatase, Mg2+/Mn2+ dependent 1H)
